# autosomal recessive congenital nystagmus 8

Organism: Xenopus laevis
Source: Alliance of Genome Resources disease annotations
Evidence codes: IEA electronic annotation

An autosomal recessive congenital nystagmus characterized by the presence of bilateral horizontal nystagmus in the absence of other neurologic signs or symptoms and that has material basis in homozygous mutation in the ROBO1 gene on chromosome 3p12.3.

Associated genes (2):
- robo1.L (roundabout guidance receptor 1 L homeolog): implicated via orthology, IEA based on ROBO1 (Hsa)
- robo1.S (roundabout guidance receptor 1 S homeolog): implicated via orthology, IEA based on ROBO1 (Hsa)

Identifier: DOID:0061178
Synonyms: congenital nystagmus 8; congenital nystagmus 8, autosomal recessive; NYS8
Parent terms: is a autosomal recessive congenital nystagmus
